integrin alpha3-beta1 complex
Homo sapiens, miEAA, miRPathDB GO Cellular component mature

microRNAs (2):
- hsa-miR-215-5p
- hsa-miR-605-3p
